Organism: Homo sapiens
Source: Probes & Drugs

Targets (14):
- CYP2D6 (cytochrome P450 family 2 subfamily D member 6 (gene/pseudogene)): biochemical pActivity 4.75
- SLCO1B1 (solute carrier organic anion transporter family member 1B1): biochemical pActivity 7.18
- CYP2C8 (cytochrome P450 family 2 subfamily C member 8): biochemical pActivity 5.35
- CYP3A4 (cytochrome P450 family 3 subfamily A member 4): biochemical pActivity 4.08
- PSEN2 (presenilin 2): biochemical pActivity 8.18
- APH1A (aph-1A gamma-secretase subunit): biochemical pActivity 8.18
- NCSTN (nicastrin): biochemical pActivity 8.18
- PSEN1 (presenilin 1): biochemical pActivity 8.18
- KCNH2 (potassium voltage-gated channel subfamily H member 2): biochemical pActivity 5.92
- PSENEN (presenilin enhancer, gamma-secretase subunit): biochemical pActivity 8.18
- UGT1A1 (UDP glucuronosyltransferase family 1 member A1): biochemical pActivity 5.85
- APH1B (aph-1B gamma-secretase subunit): biochemical pActivity 8.18
- CYP2C9 (cytochrome P450 family 2 subfamily C member 9): biochemical pActivity 5.13
- CYP2C19 (cytochrome P450 family 2 subfamily C member 19): biochemical pActivity 5.08

Compound: BMS-932481
